Organism: Danio rerio
Source: Gene Ontology annotations
Aspect: biological process
Evidence codes: IMP mutant phenotype

Genes annotated directly (1):
- dand5 (DAN domain BMP antagonist family member 5): acts upstream of or within, IMP PMID:15084459

GO term: specification of animal organ axis polarity
The process in which the polarity of an animal organ axis is specified.
Identifier: GO:0010084
Parent terms: is a specification of axis polarity; part of animal organ morphogenesis
